Pathway: Apoptotic execution phase
Species: Rattus norvegicus
Database: Reactome, Enrichment Map gene sets
Identifier: 10185081
Note: members projected from human orthologs

Genes (53):
LOC134483981, Stk26, Kpna1, Ptk2, Prkcd, Satb1, Lmna, Ocln, Bmx, Hmgb1l2, H1f5, Dsp, Dsg2, Plec, Dnm1l, Dsg1, Tjp1, Bcap31, Casp3, Cdh1, Rock1, H1f1, Dffa, Sorbs2, Vim,
Hmgb2, Casp6, Dffb, Lmnb1, Ctnnb1, Apc, Casp7, Mapt, Prkcq, H1f0, Add1, Gas2, Tjp2, Birc2, H1f2, Stk24, Casp8, H1f4, Acin1, Dsg3, Gsn, Fnta, Hmgb1l1, Clspn, Kpnb1,
Sptan1, Hmgb1, Pkp1
